second spliceosomal transesterification activity
Xenopus tropicalis, Gene Ontology annotations

Catalysis of the second transesterification reaction of spliceosomal mRNA splicing. Ligation of the two exons occurs via a transesterification reaction where the free 3'-hydroxyl group of the 5' exon is the nucleophile attacking the 3' splice site. Non-expressed sequences are now detached from the exons. In cis splicing, the intron is in a lariat structure.

Identifier: GO:0000386
Parent terms: is a catalytic activity, acting on RNA
Aspect: molecular function
Evidence codes: IBA biological aspect of ancestor

Genes annotated directly (1):
- prpf8 (pre-mRNA processing factor 8): contributes to, IBA
